# phosphatidylinositol phosphate binding

Organism: Sus scrofa
Source: Gene Ontology annotations
Aspect: molecular function
Evidence codes: IBA biological aspect of ancestor; IEA electronic annotation

Binding to phosphatidylinositol phosphate.

Genes annotated directly (3):
- DENND1A (DENN domain containing 1A): enables, IBA; IEA
- KLHL17 (kelch like family member 17): enables, IBA; IEA
- SNX11 (sorting nexin 11): enables, IBA; IEA

Genes annotated directly: enables, IEA (9):
ARHGAP32, PHLDA1, FGD2, ANKFY1, PLCD1, RNF34, WDR45, PHLDA2, PHLDA3

Genes annotated directly: enables, IBA (11):
DENND1B, HIP1, HIP1R, LOC100522401, RCSD1, RUBCNL, SNX10, SNX20, SNX21, SNX22, SNX24

Further genes annotated to more specific terms (111):
- PLEKHA3 (pleckstrin homology domain containing A3)
- RS1 (retinoschisin 1)
- PLEKHA4 (pleckstrin homology domain containing A4)
- SNAP91 (synaptosome associated protein 91)
- ATG2B (autophagy related 2B)
- ARAP3 (ArfGAP with RhoGAP domain, ankyrin repeat and PH domain 3)
- COMMD1 (copper metabolism domain containing 1)
- ADAP1 (ArfGAP with dual PH domains 1)
- ADAP2 (ArfGAP with dual PH domains 2)
- ZFYVE28 (zinc finger FYVE-type containing 28)
- ARAP1 (ArfGAP with RhoGAP domain, ankyrin repeat and PH domain 1)
- CGAS (cyclic GMP-AMP synthase)
- DAB2IP (DAB2 interacting protein)
- RAG2 (recombination activating 2)
- ATG2A (autophagy related 2A)
- SYT5 (synaptotagmin 5)
- KCNJ1 (potassium inwardly rectifying channel subfamily J member 1)
- KIF16B (kinesin family member 16B)
- ARFIP1 (ADP ribosylation factor interacting protein 1)
- FZD7 (frizzled class receptor 7)
- ARHGAP9 (Rho GTPase activating protein 9)
- AMER2 (APC membrane recruitment protein 2)
- FRMPD4 (FERM and PDZ domain containing 4)
- GBF1 (golgi brefeldin A resistant guanine nucleotide exchange factor 1)
- FCHSD1 (FCH and double SH3 domains 1)
- LOC102165484 (gasdermin-A)
- DNM2 (dynamin 2)
- ALOX15 (arachidonate 15-lipoxygenase)
- GSN (gelsolin)
- PLEKHA5 (pleckstrin homology domain containing A5)
- PIRT (phosphoinositide interacting regulator of transient receptor potential channels)
- A0A287AA37
- PLEKHA8 (pleckstrin homology domain containing A8)
- SNX14 (sorting nexin 14)
- OSBP (oxysterol binding protein)
- IQGAP1 (IQ motif containing GTPase activating protein 1)
- GSDME (gasdermin E)
- RUFY4 (RUN and FYVE domain containing 4)
- ZFYVE16 (zinc finger FYVE-type containing 16)
- OSBPL8 (oxysterol binding protein like 8)
- LDLRAP1 (low density lipoprotein receptor adaptor protein 1)
- GOLPH3 (golgi phosphoprotein 3)
- ZFYVE26 (zinc finger FYVE-type containing 26)
- GRAMD2A (GRAM domain containing 2A)
- STING1 (stimulator of interferon response cGAMP interactor 1)
- CYTH3 (cytohesin 3)
- SNX18 (sorting nexin 18)
- SYT9 (synaptotagmin 9)
- SVIL (supervillin)
- GSDMB (gasdermin B)
- SAP30L (SAP30 like)
- MYO1G (myosin IG)
- MAPKAP1 (MAPK associated protein 1)
- VPS36 (vacuolar protein sorting 36 homolog)
- FUNDC2 (FUN14 domain containing 2)
- PLA2G4E (phospholipase A2 group IVE)
- CAPG (capping actin protein, gelsolin like)
- TULP1 (TUB like protein 1)
- DAPP1 (dual adaptor of phosphotyrosine and 3-phosphoinositides 1)
- LOC100151870 (gasdermin-C)
- WIPI2 (WD repeat domain, phosphoinositide interacting 2)
- TRIM3 (tripartite motif containing 3)
- LOC100627175 (GRAM domain containing 2-like)
- ARAP2 (ArfGAP with RhoGAP domain, ankyrin repeat and PH domain 2)
- OSBPL5 (oxysterol binding protein like 5)
- TPCN2 (two pore segment channel 2)
- PLEKHB2 (pleckstrin homology domain containing B2)
- RBSN (rabenosyn, RAB effector)
- MARK1 (microtubule affinity regulating kinase 1)
- SESTD1 (SEC14 and spectrin domain containing 1)
- FLII (FLII actin remodeling protein)
- OGT (O-linked N-acetylglucosamine (GlcNAc) transferase)
- ATP13A2 (ATPase cation transporting 13A2)
- OBSCN (obscurin, cytoskeletal calmodulin and titin-interacting RhoGEF)
- AVIL (advillin)
- EXOC7 (exocyst complex component 7)
- PLCZ1 (phospholipase C zeta 1)
- SNX27 (sorting nexin 27)
- CLVS2 (clavesin 2)
- TWF2 (twinfilin actin binding protein 2)
- TPCN1 (two pore segment channel 1)
- GSDMA (gasdermin A)
- RACGAP1 (Rac GTPase activating protein 1)
- PLEK2 (pleckstrin 2)
- SNX13 (sorting nexin 13)
- ARRB1 (arrestin beta 1)
- FCHSD2 (FCH and double SH3 domains 2)
- KCNQ1 (potassium voltage-gated channel subfamily Q member 1)
- SNX19 (sorting nexin 19)
- EXOC1 (exocyst complex component 1)
- LOC100525311 (Golgi phosphoprotein 3)
- VIL1 (villin 1)
- AMER1 (APC membrane recruitment protein 1)
- WIPI1 (WD repeat domain, phosphoinositide interacting 1)
- SDCBP2 (syndecan binding protein 2)
- FERMT2 (FERM domain containing kindlin 2)
- LANCL2 (LanC like glutathione S-transferase 2)
- CLVS1 (clavesin 1)
- MYO10 (myosin X)
- DNM1 (dynamin 1)
- GSDMD (gasdermin D)
- ZFYVE19 (zinc finger FYVE-type containing 19)
- VILL (villin like)
- GOLPH3L (golgi phosphoprotein 3 like)
- IQGAP2 (IQ motif containing GTPase activating protein 2)
- SCIN (scinderin)
- BBS5 (Bardet-Biedl syndrome 5)
- TECPR1 (tectonin beta-propeller repeat containing 1)
- SNX4 (sorting nexin 4)
- BTK (Bruton tyrosine kinase)
- KCNJ2 (potassium inwardly rectifying channel subfamily J member 2)

Identifier: GO:1901981
Parent terms: is a phospholipid binding
Child terms with annotated genes: phosphatidylinositol-4,5-bisphosphate binding (56); phosphatidylinositol-3,4,5-trisphosphate binding (33); phosphatidylinositol-5-phosphate binding (11); phosphatidylinositol-3-phosphate binding (35); phosphatidylinositol-4-phosphate binding (24); phosphatidylinositol-3,5-bisphosphate binding (24)
